Set: fucose
Species: Homo sapiens
Database: Harmonizome dataset GeneRIF Biological Term Annotations
Description: Any deoxygalactose that is deoxygenated at the 6-position. (Chemical Entities of Biological Interest Ontology, CHEBI_33984)
Set type: biological term
Association: gene-biological term associations from literature-supported statements describing functions of genes
Measurement: association by literature curation

Genes (8):
ADAMTSL1, AHSG, B4GALT1, CD207, EGFR, HNF1A, HP, NOTCH1
